Organism: Homo sapiens
Source: miEAA, NPInter mature

microRNAs (63):
- hsa-miR-148a-3p
- hsa-miR-302e
- hsa-miR-301b-3p
- hsa-miR-1197
- hsa-miR-520c-3p
- hsa-miR-148b-3p
- hsa-miR-372-3p
- hsa-miR-520d-5p
- hsa-miR-374c-5p
- hsa-miR-18a-3p
- hsa-miR-302d-3p
- hsa-miR-490-3p
- hsa-miR-517b-3p
- hsa-miR-9-3p
- hsa-miR-5195-3p
- hsa-miR-561-3p
- hsa-miR-454-3p
- hsa-miR-520f-3p
- hsa-miR-520b-3p
- hsa-miR-3166
- hsa-miR-145-3p
- hsa-miR-369-3p
- hsa-miR-4264
- hsa-miR-365a-3p
- hsa-miR-373-3p
- hsa-miR-302a-3p
- hsa-miR-548m
- hsa-miR-4305
- hsa-miR-675-3p
- hsa-miR-340-5p
- hsa-miR-520e-3p
- hsa-miR-222-3p
- hsa-miR-301a-3p
- hsa-miR-655-3p
- hsa-miR-302b-3p
- hsa-miR-3144-3p
- hsa-miR-3168
- hsa-miR-576-3p
- hsa-miR-208a-3p
- hsa-miR-22-3p
- hsa-miR-215-5p
- hsa-miR-34b-3p
- hsa-miR-330-3p
- hsa-miR-3199
- hsa-miR-3191-3p
- hsa-miR-26a-1-3p
- hsa-miR-545-3p
- hsa-miR-4295
- hsa-miR-192-3p
- hsa-miR-7153-5p
- hsa-miR-26a-2-3p
- hsa-miR-18b-3p
- hsa-miR-500a-3p
- hsa-miR-520a-5p
- hsa-miR-130a-3p
- hsa-miR-499a-3p
- hsa-miR-20b-3p
- hsa-miR-943
- hsa-miR-526b-3p
- hsa-miR-208b-3p
- hsa-miR-3136-5p
- hsa-miR-621
- hsa-miR-202-3p

microRNA set: LYST
